Organism: Xenopus tropicalis
Source: Alliance of Genome Resources disease annotations
Evidence codes: IEA electronic annotation

Associated genes (1):
- kcnj1 (potassium inwardly rectifying channel subfamily J member 1): implicated via orthology, IEA based on KCNJ1 (Hsa), Kcnj1 (Mmu)

Disease: Bartter disease type 2
A Bartter disease that has material basis in homozygous or compound heterozygous mutation in the potassium channel ROMK gene (KCNJ1) on chromosome 11q24.
Identifier: DOID:0110143
Synonyms: BARTS2; Bartter syndrome type 2; Bartter syndrome type 2 antenatal; Hyperprostaglandin E syndrome 2; HYPOKALEMIC ALKALOSIS WITH HYPERCALCIURIA 2, ANTENATAL; KCNJ1-RELATED CONDITION
Parent terms: is a Bartter disease
